GO term: ketone metabolic process
Species: Saccharomyces cerevisiae S288C
Database: Gene Ontology annotations
Description: The chemical reactions and pathways involving any of a class of organic compounds that contain the carbonyl group, CO, and in which the carbonyl group is bonded only to carbon atoms, as carried out by individual cells. The general formula for a ketone is RCOR, where R and R are alkyl or aryl groups.
Identifier: GO:0042180
Synonyms: ketone metabolism
Parent terms: is a metabolic process
Child terms with annotated genes: methylglyoxal metabolic process (7); ketone biosynthetic process (20); ketone catabolic process (7); acetoin metabolic process (7); quinone metabolic process (16)
Aspect: biological process
Evidence codes: IDA direct assay

Genes annotated directly (2):
- YGL039W (carbonyl reductase (NADPH-dependent)): involved in, IDA PMID:14574691; IDA PMID:16268655
- YDL124W (aldo-keto reductase superfamily protein): involved in, IDA PMID:17140678

Further genes annotated to more specific terms (30):
ARA1, ARH1, BDH1, BTS1, CAT5, COQ1, COQ10, COQ11, COQ2, COQ3, COQ4, COQ5, COQ6, COQ8, COQ9, ERG20, GLO1, GLO2, GLO4, HFD1, HSP31, HSP32, HSP33, ORA1, PDC1,
PDC5, PDC6, SNO4, YAH1, YPR1
